microRNA set: TECPR2
Species: Homo sapiens
Database: miEAA, NPInter mature

microRNAs (17):
hsa-miR-137-3p hsa-miR-147a hsa-miR-25-3p hsa-miR-3148 hsa-miR-32-3p hsa-miR-330-3p hsa-miR-345-5p hsa-miR-363-3p hsa-miR-367-3p hsa-miR-548a-3p hsa-miR-548e-3p hsa-miR-548f-3p hsa-miR-548g-3p hsa-miR-6835-3p hsa-miR-875-3p hsa-miR-92a-1-5p hsa-miR-92b-3p
